Organism: Drosophila melanogaster
Source: FlyEnrichr library GO Biological Process 2018
Set type: genes annotated to a Gene Ontology biological process

Genes (10):
cona, nenya, mtrm, narya, Mps1, cort, ssp2, mei-38, grau, CycE

Gene set: homologous chromosome segregation (GO:0045143)
